# HHEX

Organism: Homo sapiens
Source: miEAA, TransmiR Transcription factors precursor

microRNAs (1):
hsa-mir-4485
